Organism: Homo sapiens
Source: GenCC gene-disease validity submissions

Genes (1):
- TRAPPC9 (trafficking protein particle complex subunit 9): moderate (autosomal recessive, Ambry Genetics); strong (autosomal recessive, Labcorp Genetics (formerly Invitae)) PMID:2000476 PMID:20004763; definitive (autosomal recessive, G2P) PMID:17120046 PMID:20004763; strong (autosomal recessive, PanelApp Australia) PMID:20004763 PMID:20004765

Disease: intellectual developmental disorder, autosomal recessive 13
Identifier: MONDO:0013173
